Organism: Mus musculus
Source: miEAA, NPInter mature

microRNAs (14):
- mmu-miR-200c-3p
- mmu-miR-669b-5p
- mmu-miR-664-3p
- mmu-miR-375-3p
- mmu-miR-582-3p
- mmu-miR-1907
- mmu-miR-491-5p
- mmu-miR-200b-3p
- mmu-miR-760-3p
- mmu-miR-466l-3p
- mmu-miR-429-3p
- mmu-miR-203-3p
- mmu-miR-425-3p
- mmu-miR-205-5p

microRNA set: Fgfbp1
